GO term: negative regulation of vesicle fusion
Species: Canis lupus familiaris
Database: Gene Ontology annotations
Description: Any process that stops, prevents, or reduces the frequency, rate or extent of vesicle fusion.
Identifier: GO:0031339
Synonyms: down regulation of vesicle fusion; down-regulation of vesicle fusion; downregulation of vesicle fusion
Parent terms: is a negative regulation of organelle organization; is a regulation of vesicle fusion; is a negative regulation of transport
Regulates: negatively regulates vesicle fusion
Child terms with annotated genes: negative regulation of SNARE complex assembly (1)
Aspect: biological process
Evidence codes: IEA electronic annotation

Genes annotated directly (1):
- ABHD17A (abhydrolase domain containing 17A, depalmitoylase): involved in, IEA

Further genes annotated to more specific terms (1):
ANKRD27
